Organism: Homo sapiens
Source: Harmonizome dataset DisGeNET Gene-Disease Associations
Set type: disease
Association: gene-disease associations curated from genetic association studies
Measurement: genetic association by data aggregation from genome-wide association and other genetic association studies

Genes (69):
ABCB1, ACAD8, ADGRL4, ADRA2A, AKT1, ANKHD1, ANKHD1-EIF4EBP3, ANKK1, ATP2A1, ATP2C2, BAG3, BDNF, BEST1, CADM2, CHPT1, CHRNA2, CHRNA7, CNR1, CNR2, COL9A1, COL9A2, COL9A3, COMP, COMT, COPE,
CRP, CTRL, CXCL8, DHDDS, DMD, DRD2, DRD4, FAAH, FOXP2, GABRA2, GAD1, IFT122, IL1B, IL6, MAOA, MGLL, MT-CO2, NANS, NCAM1, PANK2, PLXNA3, PTGS2, PTPRF, S100A8, SCN8A,
SDK1, SEMA6D, SLC6A4, SLC6A9, SMC2, SMG6, STK26, TGFB1, TLR2, TNRC6A, TSPAN31, TSPO, UBE2Z, USE1, WAS, WASF1, WASF2, ZNF704, ZNF804A

Gene set: Cannabis Use
Link: https://www.disgenet.org/browser/0/1/0/C3160814
